Organism: Mus musculus
Source: miEAA, GO Annotations indirect mature

microRNAs (106):
- mmu-let-7a-5p
- mmu-let-7b-5p
- mmu-let-7e-5p
- mmu-miR-1192
- mmu-miR-1195
- mmu-miR-1199-5p
- mmu-miR-124-3p
- mmu-miR-125a-5p
- mmu-miR-126a-3p
- mmu-miR-129-1-3p
- mmu-miR-129-2-3p
- mmu-miR-130b-3p
- mmu-miR-132-3p
- mmu-miR-133a-3p
- mmu-miR-141-3p
- mmu-miR-142a-3p
- mmu-miR-142a-5p
- mmu-miR-145a-5p
- mmu-miR-149-5p
- mmu-miR-15a-5p
- mmu-miR-17-5p
- mmu-miR-181a-5p
- mmu-miR-181b-5p
- mmu-miR-186-5p
- mmu-miR-1896
- mmu-miR-18a-5p
- mmu-miR-190a-5p
- mmu-miR-1912-3p
- mmu-miR-1954
- mmu-miR-1971
- mmu-miR-1981-5p
- mmu-miR-199a-5p
- mmu-miR-19b-3p
- mmu-miR-1a-3p
- mmu-miR-200a-3p
- mmu-miR-20a-5p
- mmu-miR-2136
- mmu-miR-216b-5p
- mmu-miR-223-3p
- mmu-miR-23a-3p
- mmu-miR-23b-3p
- mmu-miR-24-3p
- mmu-miR-26a-5p
- mmu-miR-29a-3p
- mmu-miR-29b-2-5p
- mmu-miR-29b-3p
- mmu-miR-301b-3p
- mmu-miR-3060-3p
- mmu-miR-3065-5p
- mmu-miR-3087-3p
- mmu-miR-3089-5p
- mmu-miR-3090-5p
- mmu-miR-30e-5p
- mmu-miR-31-5p
- mmu-miR-3102-5p
- mmu-miR-324-3p
- mmu-miR-329-3p
- mmu-miR-33-5p
- mmu-miR-335-3p
- mmu-miR-338-5p
- mmu-miR-340-5p
- mmu-miR-344d-3p
- mmu-miR-344e-3p
- mmu-miR-346-3p
- mmu-miR-3470b
- mmu-miR-3471
- mmu-miR-3473d
- mmu-miR-34a-5p
- mmu-miR-34b-5p
- mmu-miR-362-3p
- mmu-miR-362-5p
- mmu-miR-363-5p
- mmu-miR-410-3p
- mmu-miR-425-5p
- mmu-miR-466b-5p
- mmu-miR-466c-5p
- mmu-miR-466d-5p
- mmu-miR-466f-3p
- mmu-miR-466i-3p
- mmu-miR-466i-5p
- mmu-miR-466k
- mmu-miR-466l-3p
- mmu-miR-466l-5p
- mmu-miR-466m-3p
- mmu-miR-466n-3p
- mmu-miR-466n-5p
- mmu-miR-466o-3p
- mmu-miR-466o-5p
- mmu-miR-466q
- mmu-miR-467f
- mmu-miR-494-3p
- mmu-miR-495-3p
- mmu-miR-501-5p
- mmu-miR-5107-5p
- mmu-miR-511-3p
- mmu-miR-5135
- mmu-miR-541-5p
- mmu-miR-590-3p
- mmu-miR-668-3p
- mmu-miR-669f-3p
- mmu-miR-669g
- mmu-miR-674-5p
- mmu-miR-743a-3p
- mmu-miR-743b-3p
- mmu-miR-9-5p
- mmu-miR-96-3p

microRNA set: positive regulation of protein secretion (GO:0050714)
